Organism: Homo sapiens
Source: Harmonizome dataset Sanger Dependency Map Cancer Cell Line Proteomics
Set type: cell line
Association: gene-cell line associations by differential expression of genes across cell lines
Measurement: protein expression by mass spectrometry

Higher abundance (97):
- DNMT3B (DNA methyltransferase 3 beta)
- SH2D3C (SH2 domain containing 3C)
- GAR1 (GAR1 ribonucleoprotein)
- PAM16 (presequence translocase associated motor 16)
- BCL2L12 (BCL2 like 12)
- SLIT1 (slit guidance ligand 1)
- PAAF1 (proteasomal ATPase associated factor 1)
- NSD1 (nuclear receptor binding SET domain protein 1)
- FAM3C (FAM3 metabolism regulating signaling molecule C)
- AIFM2 (AIF family member 2, ferroptosis suppressor)
- PHLDA1 (pleckstrin homology like domain family A member 1)
- NCK1 (NCK adaptor protein 1)
- NUP54 (nucleoporin 54)
- LAMB3 (laminin subunit beta 3)
- JAG1 (jagged canonical Notch ligand 1)
- NEO1 (neogenin 1)
- SRGAP2 (SLIT-ROBO Rho GTPase activating protein 2)
- RAP2B (RAP2B, member of RAS oncogene family)
- KRT5 (keratin 5)
- WSCD1 (WSC domain sialate O sulfotransferase 1)
- PDRG1 (p53 and DNA damage regulated 1)
- UBE2C (ubiquitin conjugating enzyme E2 C)
- DSG3 (desmoglein 3)
- LSG1 (large 60S subunit nuclear export GTPase 1)
- OPA1 (OPA1 mitochondrial dynamin like GTPase)
- DSG2 (desmoglein 2)
- DNAJA3 (DnaJ heat shock protein family (Hsp40) member A3)
- ERICH5 (glutamate rich 5)
- HMOX2 (heme oxygenase 2)
- GPC1 (glypican 1)
- PER3 (period circadian regulator 3)
- CTPS2 (CTP synthase 2)
- CEBPB (CCAAT enhancer binding protein beta)
- SGTB (small glutamine rich tetratricopeptide repeat co-chaperone beta)
- ARK2N (arkadia (RNF111) N-terminal like PKA signaling regulator 2N)
- VTN (vitronectin)
- SLC29A1 (solute carrier family 29 member 1 (Augustine blood group))
- CALHM2 (calcium homeostasis modulator family member 2)
- SOD2 (superoxide dismutase 2)
- PKP1 (plakophilin 1)
- LUZP1 (leucine zipper protein 1)
- SETX (senataxin)
- EGFR (epidermal growth factor receptor)
- STOML2 (stomatin like 2)
- KRT17 (keratin 17)
- SAMHD1 (SAM and HD domain containing deoxynucleoside triphosphate triphosphohydrolase 1)
- MTF2 (metal response element binding transcription factor 2)
- HBB (hemoglobin subunit beta)
- EHBP1L1 (EH domain binding protein 1 like 1)
- NUP62 (nucleoporin 62)
- KRT6A (keratin 6A)
- GPATCH3 (G-patch domain containing 3)
- GDA (guanine deaminase)
- KRT24 (keratin 24)
- KRT14 (keratin 14)
- NUP188 (nucleoporin 188)
- DST (dystonin)
- SON (SON DNA and RNA binding protein)
- MMS19 (MMS19 cytosolic iron-sulfur assembly component)
- THBD (thrombomodulin)
- PAK1IP1 (PAK1 interacting protein 1)
- NHP2 (NHP2 ribonucleoprotein)
- STIM1 (stromal interaction molecule 1)
- GDI1 (GDP dissociation inhibitor 1)
- XPO7 (exportin 7)
- MTR (5-methyltetrahydrofolate-homocysteine methyltransferase)
- DNAJC19 (DnaJ heat shock protein family (Hsp40) member C19)
- TACSTD2 (tumor associated calcium signal transducer 2)
- PTGFRN (prostaglandin F2 receptor inhibitor)
- APP (amyloid beta precursor protein)
- DSC2 (desmocollin 2)
- PABPC1L (poly(A) binding protein cytoplasmic 1 like)
- KRT15 (keratin 15)
- CYB5R1 (cytochrome b5 reductase 1)
- RANBP2 (RAN binding protein 2)
- LDLR (low density lipoprotein receptor)
- LAMC2 (laminin subunit gamma 2)
- DSC3 (desmocollin 3)
- DTNBP1 (dystrobrevin binding protein 1)
- KRT16 (keratin 16)
- SEC62 (SEC62 preprotein translocation factor)
- ADO (2-aminoethanethiol dioxygenase)
- MYO1B (myosin IB)
- MRPL57 (mitochondrial ribosomal protein L57)
- EXOC2 (exocyst complex component 2)
- APOC3 (apolipoprotein C3)
- CDH3 (cadherin 3)
- DSP (desmoplakin)
- KRT77 (keratin 77)
- KDM4E (lysine demethylase 4E)
- KRT6B (keratin 6B)
- PPAT (phosphoribosyl pyrophosphate amidotransferase)
- PIGO (phosphatidylinositol glycan anchor biosynthesis class O)
- STK10 (serine/threonine kinase 10)
- STX6 (syntaxin 6)
- PDK1 (pyruvate dehydrogenase kinase 1)
- NUP98 (nucleoporin 98 and 96 precursor)

Lower abundance (100):
YIPF1, TRAFD1, ARFGAP2, DDI2, GSTO1, MPG, OTUB1, PDE12, LTA4H, SHMT1, MEAF6, MAPK15, GDI2, PSMA2, GPKOW, TAX1BP3, MAP2K4, POLB, RPS15, MCM2, PSMB7, SCRIB, ALDOC, PDS5A, PRMT5,
TSC2, RPS27L, RPA3, LYPLA2, RELA, DNMT1, VCPIP1, ACAT2, SNX6, RPA1, NELFCD, SNX27, ADRM1, MDP1, RAB13, METAP2, STAM2, APEX1, GNL1, COMMD8, JCAD, SKIC3, AGFG1, FUCA1, MCM3,
LOC101928572, ACTR2, ARPC1B, WASL, IPO5, CGGBP1, ATP6V1B2, PUF60, PEBP1, IDH1, XYLT1, GEMIN5, RP2, NASP, NACA2, UBE2A, GMPR2, RANBP3, BCL10, PSMB4, PSMD8, SBDS, SNAPIN, SLC4A1AP, FBXO11,
PACSIN2, PGD, SLK, HMGB1, COPS2, GPX4, LYSMD2, HNRNPA1, GRPEL2, LRWD1, UPF2, KIF5A, ALDH9A1, TIMM8B, NCAPG, UBQLN2, ATP6V1G1, EARS2, DCUN1D5, ZFYVE19, CLIC4, NUDT21, CFL1, TIA1, ME1

Gene set: A388
cell line derived from Other Solid Cancers Metastasis (Cell Model Passports, SIDM00794)
Link: https://cellmodelpassports.sanger.ac.uk/passports/SIDM00794
